Xanthomonas oryzae pv. oryzicola BLS256: curated Gene Ontology annotations
Source: UniProt-GOA
Evidence codes: IDA direct assay; IPI physical interaction

carbohydrate catabolic process (biological process, GO:0016052)
- XOC_4468 (D-mannonate dehydratase): involved in, IDA PMID:24697546

magnesium ion binding (molecular function, GO:0000287)
- XOC_4468: enables, IDA PMID:24697546

mannonate dehydratase activity (molecular function, GO:0008927)
- XOC_4468: enables, IDA PMID:24697546

protein binding (molecular function, GO:0005515)
- arc1 (Antitoxin Arc1): enables, IPI with UniProtKB:Q6TKR8 PMID:26344722
- avrRxo1 (Type III effector protein AvrRxo1): enables, IPI with UniProtKB:Q6TKR9 PMID:26344722
